microRNA set: endolysosome (GO:0036019)
Species: Homo sapiens
Database: miEAA, GO Annotations indirect mature

microRNAs (44):
hsa-miR-486-3p, hsa-miR-6772-3p, hsa-miR-3691-3p, hsa-miR-15a-5p, hsa-miR-6856-3p, hsa-miR-654-3p, hsa-miR-5011-5p, hsa-miR-16-5p, hsa-miR-26a-1-3p, hsa-miR-410-3p, hsa-miR-1277-5p, hsa-miR-552-5p, hsa-miR-3198, hsa-miR-23a-3p, hsa-miR-181d-5p, hsa-miR-4448, hsa-miR-181b-5p, hsa-miR-3184-3p, hsa-miR-374b-5p, hsa-miR-195-5p, hsa-miR-369-3p, hsa-miR-5692b, hsa-miR-4309, hsa-miR-190a-3p, hsa-miR-15b-5p,
hsa-miR-374a-5p, hsa-miR-4294, hsa-miR-484, hsa-miR-302c-5p, hsa-miR-615-3p, hsa-miR-1289, hsa-miR-181c-5p, hsa-miR-516b-5p, hsa-miR-4268, hsa-miR-181a-5p, hsa-miR-1305, hsa-miR-26a-5p, hsa-miR-4796-5p, hsa-miR-335-5p, hsa-miR-3924, hsa-miR-26b-5p, hsa-miR-5692c, hsa-miR-129-5p, hsa-miR-23b-3p
